Organism: Homo sapiens
Source: DisGeNET, all sources
Class: Disease or Syndrome

Score 0.1 to 0.3 (6):
- CYP1B1 (cytochrome P450 family 1 subfamily B member 1)
- FOXC1 (forkhead box C1)
- FOXE3 (forkhead box E3)
- PAX6 (paired box 6)
- PITX2 (paired like homeodomain 2)
- OVOL2 (ovo like zinc finger 2)

Score below 0.1, mostly text-mined (1):
- CD46 (CD46 molecule)

Disease: Anterior synechiae
UMLS: C0152252
